Organism: Sus scrofa
Source: Gene Ontology annotations
Aspect: biological process
Evidence codes: IEA electronic annotation

Genes annotated directly (1):
- IRX3 (iroquois homeobox 3): involved in, IEA

Further genes annotated to more specific terms (4):
HES5, IRX1, IRX2, OSR1

GO term: proximal/distal pattern formation involved in nephron development
The regionalization process in which specific areas of cell differentiation are determined along a proximal/distal axis of a nephron. The proximal/distal axis is defined by a line that runs from the center of the kidney (proximal end) outward (distal end).
Identifier: GO:0072047
Synonyms: proximal-distal pattern formation involved in nephron development; proximal/distal nephron patterning
Parent terms: is a proximal/distal pattern formation; part of nephron development
Child terms with annotated genes: specification of nephron tubule identity (5); proximal/distal pattern formation involved in metanephric nephron development (2)
